ventricular septal defect
Homo sapiens, Rat Genome Database disease ontology annotations

A heart septal defect characterized by an opening in the interventricular septum, causing a shunt between ventricles.

Identifier: DOID:1657
Synonyms: congenital ventricular septal defect; interventricular septal defect; intraventricular septal defect; intraventricular septal defects; ventricular heart septal defects; ventricular septal abnormality
Parent terms: is a heart septal defect
Child terms with annotated genes: atrioventricular septal defect (29); Floating-Harbor syndrome (2); double outlet right ventricle (33); tetralogy of Fallot (71); Ventricular Septal Defect 3 (1); Ventricular Septal Defect 1 (5); Ventricular Septal Defect 2 (1); Common Ventricle (1)
Evidence codes: EXP inferred from experiment; IAGP association of genotype and phenotype; IDA direct assay; IEP expression pattern; ISO sequence orthology

Genes annotated directly (153):
- CC2D2A: IAGP from ClinVar PMID:16199547; IAGP from ClinVar PMID:18950740
- ACVR1: ISO PMID:22536403
- EHMT1: IAGP from ClinVar PMID:28492532
- ACTB: IAGP from ClinVar PMID:25741868
- CLDN5: IAGP from ClinVar PMID:25741868
- LZTR1: IAGP from ClinVar PMID:25741868
- ROBO1 (roundabout guidance receptor 1): ISO PMID:25691540
- TCF21: susceptibility, IAGP PMID:28346832
- YES1: EXP from CTD PMID:24478334
- HECW2: IAGP from ClinVar; IAGP from ClinVar PMID:25741868
- FTO: IAGP from ClinVar PMID:28492532
- ACTL6A: IAGP from ClinVar PMID:25741868
- JAG1: IAGP from ClinVar PMID:25741868
- RAF1 (Raf-1 proto-oncogene, serine/threonine kinase): IAGP from ClinVar; IAGP from ClinVar PMID:17603482
- CHD7: IAGP from ClinVar PMID:16763960; IAGP from ClinVar PMID:18505430
- MYCN: IAGP from ClinVar PMID:25741868
- CR2: IAGP from ClinVar PMID:22035880
- MED12 (mediator complex subunit 12): IAGP from ClinVar PMID:25741868
- UGP2: IAGP from ClinVar PMID:25741868
- RERE: IAGP from ClinVar PMID:25741868
- ZFPM2: ISO PMID:25196150
- FOXF1: IAGP from ClinVar PMID:25741868
- ETS1: IAGP from ClinVar PMID:25741868
- COL1A2: IAGP from ClinVar PMID:28492532
- HDAC8: IAGP from ClinVar PMID:25741868
- IRF8: IAGP from ClinVar PMID:32641753
- ZBTB10: IAGP from ClinVar PMID:25741868
- CUL9: IAGP from ClinVar PMID:25741868
- DDX3X: IAGP from ClinVar PMID:25741868
- MN1: IAGP from ClinVar PMID:25741868
- SOS1: IAGP from ClinVar PMID:17143285
- LRP2: IAGP from ClinVar PMID:25741868
- TUBA1A: IAGP from ClinVar PMID:25741868
- CLCN1: IAGP from ClinVar PMID:10430417
- PTPN11: IAGP from ClinVar PMID:11704759; IAGP from ClinVar PMID:11992261; IAGP from ClinVar PMID:14644997; 1 more
- EPO: EXP from CTD PMID:19337937
- KDM1A: IAGP from ClinVar PMID:25741868
- EFTUD2: IAGP from ClinVar PMID:25741868
- LAMA2: IAGP from ClinVar PMID:25741868
- SCN4A: IAGP from ClinVar PMID:15596759; IAGP from ClinVar PMID:25741868
- TMEM94: IAGP from ClinVar PMID:25741868
- SYN1: IAGP from ClinVar PMID:15071120
- DOCK7: IAGP from ClinVar PMID:25741868
- TGFB3: IAGP from ClinVar PMID:25741868
- ZNF532: IAGP from ClinVar PMID:25741868
- KRAS: IAGP from ClinVar PMID:16474405
- LINS1: IAGP from ClinVar; IAGP from ClinVar PMID:25741868
- TGFBI: IAGP from ClinVar PMID:11923233
- PUF60: IAGP from ClinVar; IAGP from ClinVar PMID:18059478; IAGP from ClinVar PMID:25741868
- ZC4H2: IAGP from ClinVar PMID:25741868
- NSD2: IAGP from ClinVar PMID:23823660
- EP300: IAGP from ClinVar; IAGP from ClinVar PMID:25741868
- KAT6B: IAGP from ClinVar PMID:25741868
- RMND1: IAGP from ClinVar PMID:28492532
- RPS6KA3: IAGP from ClinVar PMID:25741868
- ALX4: IAGP from ClinVar PMID:19692347
- ROBO2: ISO PMID:25691540
- PDHA1 (pyruvate dehydrogenase E1 subunit alpha 1): IAGP from ClinVar PMID:25741868
- ADNP: IAGP from ClinVar; IAGP from ClinVar PMID:24531329; IAGP from ClinVar PMID:25741868
- CITED2: EXP from CTD
- SOX11: IAGP from ClinVar PMID:25741868
- PCSK5: EXP from CTD PMID:18519639
- MAN2B1 (mannosidase alpha class 2B member 1): IAGP from ClinVar PMID:16199547
- ALDH7A1: IAGP from ClinVar PMID:25741868
- SALL4 (spalt like transcription factor 4): EXP from CTD PMID:30067223; IAGP PMID:19619907
- SMAD3: IAGP from ClinVar PMID:25741868
- CREBBP: IAGP from ClinVar; IAGP from ClinVar PMID:25741868
- PMS2: IAGP from ClinVar PMID:21376568
- NOTCH2: IAGP from ClinVar PMID:19445024
- MYH7: IAGP from ClinVar PMID:25741868
- SLC2A10: IAGP from ClinVar PMID:17935213; IAGP from ClinVar PMID:18774132
- FLT4: IAGP from ClinVar; IAGP from ClinVar PMID:19002718
- FLNC: IAGP from ClinVar PMID:17576681
- ATRX: IAGP from ClinVar PMID:21267006
- STAT1: IAGP from ClinVar PMID:25741868
- TCF20: IAGP from ClinVar PMID:25741868
- SON: IAGP from ClinVar PMID:25741868
- TMEM208: IAGP from ClinVar PMID:25741868
- CACNA1F: IAGP from ClinVar PMID:10900517
- ASAH1: IAGP from ClinVar PMID:24355074
- KYNU: IAGP from ClinVar PMID:25741868
- EEF1A2: IAGP from ClinVar PMID:25741868
- WBP11: IAGP from ClinVar PMID:25741868
- SLC25A1: IAGP from ClinVar PMID:23393310
- OBSL1: IAGP from ClinVar PMID:25741868
- CAMK2A: IAGP from ClinVar PMID:28135719
- MEIS2: IAGP from ClinVar PMID:25741868
- KDM3B: IAGP from ClinVar PMID:25741868
- IRX4: IAGP from ClinVar PMID:25741868
- GBA1: IAGP from ClinVar PMID:10079102
- HCFC1: IAGP from ClinVar PMID:25741868
- MYO15A: IAGP from ClinVar PMID:17546645
- COL11A1: IAGP from ClinVar PMID:16199547; IAGP from ClinVar PMID:25741868
- STAT3: IAGP from ClinVar PMID:25741868
- STEEP1: IAGP from ClinVar PMID:25741868
- MYH6: IAGP from ClinVar PMID:25741868
- HUWE1: IAGP from ClinVar PMID:25741868
- FBN2: IAGP from ClinVar PMID:30311386
- MECOM: IAGP from ClinVar PMID:25741868
- ISL1: IAGP PMID:23572340 | susceptibility, IAGP PMID:24634231
- PHIP: IAGP from ClinVar PMID:25741868
- SMARCA4: IAGP from ClinVar PMID:25741868
- ARID1A: IAGP from ClinVar PMID:25741868
- SATB2: IAGP from ClinVar PMID:23788249
- FAS: IAGP from ClinVar PMID:28492532
- NOTCH1: IAGP from ClinVar PMID:25741868
- SLC35A2: IAGP from ClinVar PMID:25741868
- FLVCR1 (FLVCR choline and heme transporter 1): IAGP from ClinVar PMID:25741868
- KMT2D: IAGP from ClinVar PMID:16199547; IAGP from ClinVar PMID:20711175; IAGP from ClinVar PMID:22126750; 1 more
- SLIT2: ISO PMID:25691540
- NKX2-5: EXP from CTD; IAGP PMID:21165553
- COL1A1: IAGP from ClinVar PMID:28492532
- KMT2A (lysine methyltransferase 2A): IAGP from ClinVar; IAGP from ClinVar PMID:25741868
- CWC27: IAGP from ClinVar PMID:25741868
- ZMIZ1 (zinc finger MIZ-type containing 1): IAGP from ClinVar PMID:25741868
- NFATC1: susceptibility, IAGP PMID:21499900; IAGP PMID:23286482
- TEK: IAGP from ClinVar PMID:25741868
- PQBP1: IAGP from ClinVar PMID:25741868
- WAPL: IAGP from ClinVar PMID:25741868
- EVC: IAGP from ClinVar PMID:17576681; IAGP PMID:29257216
- TBX1: IAGP PMID:22801995
- KAT6A: IAGP from ClinVar PMID:17374998
- FRAS1: IAGP from ClinVar PMID:24700879
- RIT1: IAGP from ClinVar PMID:25049390
- TBX20: IDA PMID:30084275
- GATA4: EXP from CTD; IAGP from ClinVar PMID:15863664
- FGFR2: IAGP from ClinVar PMID:10067911; ISO PMID:16687131
- ALDH18A1: IAGP from ClinVar PMID:25741868
- TLL1: IAGP from ClinVar PMID:25741868
- GATA6: IAGP PMID:22407241; IAGP PMID:23020118; IAGP from ClinVar PMID:24385578; 1 more
- MMP9: severity, IDA PMID:21238444
- PIK3CA: IAGP from ClinVar; IAGP from ClinVar PMID:39434542
- CHD8: IAGP from ClinVar PMID:25741868
- CNTN6: IAGP from ClinVar PMID:21681106
- MMACHC: IAGP from ClinVar PMID:19370762
- MT-TL1: IAGP from ClinVar PMID:10799437
- IGF2 (insulin like growth factor 2): treatment, IEP PMID:21238444
- USP9X: IAGP from ClinVar PMID:25741868
- AFG3L2: IAGP from ClinVar; IAGP from ClinVar PMID:25741868
- NEB: IAGP from ClinVar PMID:25741868
- NKX2-6: susceptibility, IAGP PMID:25380965
- TBX5: IAGP from ClinVar PMID:16183809
- UBE2I (ubiquitin conjugating enzyme E2 I): IAGP from ClinVar PMID:25741868
- GATA5 (GATA binding protein 5): IAGP PMID:22961344; ISO PMID:22536403
- MEFV: IAGP from ClinVar PMID:10090880
- ANKRD11: IAGP from ClinVar PMID:28449295
- CEP120: IAGP from ClinVar PMID:25251415; IAGP from ClinVar PMID:25741868
- ZFX: IAGP from ClinVar PMID:25741868
- FLNA: IAGP from ClinVar PMID:28492532
- SMARCB1: IAGP from ClinVar PMID:23906836
- SFXN4: IAGP from ClinVar PMID:25741868
- SPEN (spen family transcriptional repressor): IAGP from ClinVar PMID:25741868
- IDUA: IAGP from ClinVar PMID:25741868

Genes annotated directly: IAGP from ClinVar (24):
- AAR2 (AAR2 splicing factor)
- ATP1A3 (ATPase Na+/K+ transporting subunit alpha 3)
- DOCK3 (dedicator of cytokinesis 3)
- ERF (ETS2 repressor factor)
- EXOC3L2 (exocyst complex component 3 like 2)
- FAT4 (FAT atypical cadherin 4)
- FOXP4 (forkhead box P4)
- IGDCC4 (immunoglobulin superfamily DCC subclass member 4)
- KDM5A (lysine demethylase 5A)
- KDM5B (lysine demethylase 5B)
- KMT5B (lysine methyltransferase 5B)
- MGAT2 (alpha-1,6-mannosyl-glycoprotein 2-beta-N-acetylglucosaminyltransferase)
- MYT1L (myelin transcription factor 1 like)
- NAA15 (N-alpha-acetyltransferase 15, NatA auxiliary subunit)
- PAFAH1B1 (platelet activating factor acetylhydrolase 1b regulatory subunit 1)
- PRKCE (protein kinase C epsilon)
- RAB3GAP2 (RAB3 GTPase activating non-catalytic protein subunit 2)
- SMARCE1 (SWI/SNF related BAF chromatin remodeling complex subunit E1)
- SNRNP200 (small nuclear ribonucleoprotein U5 subunit 200)
- SPTBN4 (spectrin beta, non-erythrocytic 4)
- TAF1 (TATA-box binding protein associated factor 1)
- TGDS (TDP-glucose 4,6-dehydratase)
- TRIO (trio Rho guanine nucleotide exchange factor)
- ZEB2 (zinc finger E-box binding homeobox 2)

Further genes annotated to more specific terms (81):
ACTN2 ADD1 AMOTL1 AP4M1 APOB BMP10 BMP2 BMP4 BMP5 BMP7 CCN1 CELSR1 CFAP46 CFC1 CFC1B CRELD1 CTNNB1 CUL7 DLL4 DNAAF1 DNAAF11 DNAH11 DNAH5 DNAH6 DOCK1
ECE1 ELN EPHB4 FGF8 FOXC1 FOXC2 FOXH1 GDF1 GJA1 GJA5 GLYR1 GRIA4 HAND2 HDAC2 HEY2 HIRA IFT172 INVS ITSN1 KAT7 KDR KIF1A KMO MAP3K7 MED13L
MKS1 MT-CO1 MT-CO2 MT-CO3 MTHFD1 MTHFR MYBPC3 NCDN NIPBL NR1D2 NRP1 NTF3 OVOL2 PHC1 PIGN PKD1L1 SALL1 SCN2A SETD5 SHH SLC39A14 SMAD2 SMARCAL1 SOX5 SRCAP
SUPT16H TBL1XR1 TBX2 TPM1 TSPEAR ZMYM2
